Organism: Homo sapiens
Source: Enrichr library Elsevier Pathway Collection
Set type: genes taking part in a curated pathway
Resource: http://www.transgene.ru/disease-pathways/

Genes (29):
- MAPKAPK2 (MAPK activated protein kinase 2)
- GNAI1 (G protein subunit alpha i1)
- HTR1F (5-hydroxytryptamine receptor 1F)
- RPS6KA5 (ribosomal protein S6 kinase A5)
- CREB1 (cAMP responsive element binding protein 1)
- MAP2K3 (mitogen-activated protein kinase kinase 3)
- MAP3K1 (mitogen-activated protein kinase kinase kinase 1)
- MAPKAPK3 (MAPK activated protein kinase 3)
- HTR1B (5-hydroxytryptamine receptor 1B)
- GNAI3 (G protein subunit alpha i3)
- MAPK3 (mitogen-activated protein kinase 3)
- GNAO1 (G protein subunit alpha o1)
- PDPK1 (3-phosphoinositide dependent protein kinase 1)
- MAPK14 (mitogen-activated protein kinase 14)
- MAP2K1 (mitogen-activated protein kinase kinase 1)
- HTR1E (5-hydroxytryptamine receptor 1E)
- GNAI2 (G protein subunit alpha i2)
- RAP1A (RAP1A, member of RAS oncogene family)
- MAP2K6 (mitogen-activated protein kinase kinase 6)
- IL6 (interleukin 6)
- MAP2K2 (mitogen-activated protein kinase kinase 2)
- BRAF (B-Raf proto-oncogene, serine/threonine kinase)
- HTR1A (5-hydroxytryptamine receptor 1A)
- ITPR1 (inositol 1,4,5-trisphosphate receptor type 1)
- RASGRF1 (Ras protein specific guanine nucleotide releasing factor 1)
- RHOA (ras homolog family member A)
- RASGRP1 (RAS guanyl releasing protein 1)
- HTR1D (5-hydroxytryptamine receptor 1D)
- MAPK1 (mitogen-activated protein kinase 1)

Gene list: HTR1 -> IL6 Production
